Gene set: hdac
Species: Homo sapiens
Database: Harmonizome dataset GeneRIF Biological Term Annotations
Set type: biological term
Association: gene-biological term associations from literature-supported statements describing functions of genes
Measurement: association by literature curation

Genes (106):
- APAF1 (apoptotic peptidase activating factor 1)
- ARID1A (AT-rich interaction domain 1A)
- ARNT (aryl hydrocarbon receptor nuclear translocator)
- ATF3 (activating transcription factor 3)
- ATM (ATM serine/threonine kinase)
- AXIN1 (axin 1)
- BAD (BCL2 associated agonist of cell death)
- BCL2L1 (BCL2 like 1)
- BCL2L11 (BCL2 like 11)
- BMF (Bcl2 modifying factor)
- BRCA1 (BRCA1 DNA repair associated)
- CCL20 (C-C motif chemokine ligand 20)
- CCND1 (cyclin D1)
- CD9 (CD9 molecule)
- CDC20 (cell division cycle 20)
- CDH1 (cadherin 1)
- CDKN1A (cyclin dependent kinase inhibitor 1A)
- CDKN2D (cyclin dependent kinase inhibitor 2D)
- CLMP (CXADR like cell adhesion molecule)
- CSK (C-terminal Src kinase)
- CTBP1 (C-terminal binding protein 1)
- CTBP2 (C-terminal binding protein 2)
- CTCF (CCCTC-binding factor)
- DEFB4A (defensin beta 4A)
- DELEC1 (deleted in esophageal cancer 1)
- DNMT1 (DNA methyltransferase 1)
- DNMT3A (DNA methyltransferase 3 alpha)
- EGFR (epidermal growth factor receptor)
- ERBB2 (erb-b2 receptor tyrosine kinase 2)
- FGF2 (fibroblast growth factor 2)
- FOXO1 (forkhead box O1)
- G6PD (glucose-6-phosphate dehydrogenase)
- HDAC1 (histone deacetylase 1)
- HDAC10 (histone deacetylase 10)
- HDAC11 (histone deacetylase 11)
- HDAC2 (histone deacetylase 2)
- HDAC3 (histone deacetylase 3)
- HDAC5 (histone deacetylase 5)
- HDAC6 (histone deacetylase 6)
- HDAC8 (histone deacetylase 8)
- HDAC9 (histone deacetylase 9)
- HNF4A (hepatocyte nuclear factor 4 alpha)
- ID2 (inhibitor of DNA binding 2)
- IGFBP3 (insulin like growth factor binding protein 3)
- IL1B (interleukin 1 beta)
- IL4 (interleukin 4)
- JDP2 (Jun dimerization protein 2)
- JUP (junction plakoglobin)
- KCTD21 (potassium channel tetramerization domain containing 21)
- KCTD6 (potassium channel tetramerization domain containing 6)
- KDM1A (lysine demethylase 1A)
- KHDRBS1 (KH RNA binding domain containing, signal transduction associated 1)
- KIT (KIT proto-oncogene, receptor tyrosine kinase)
- KMT2A (lysine methyltransferase 2A)
- KRT18 (keratin 18)
- MECP2 (methyl-CpG binding protein 2)
- MIR143 (microRNA 143)
- MIR145 (microRNA 145)
- MMP2 (matrix metallopeptidase 2)
- MMP9 (matrix metallopeptidase 9)
- MUC4 (mucin 4, cell surface associated)
- NCOR2 (nuclear receptor corepressor 2)
- NOTCH1 (notch receptor 1)
- NR4A1 (nuclear receptor subfamily 4 group A member 1)
- NR4A3 (nuclear receptor subfamily 4 group A member 3)
- NSD2 (nuclear receptor binding SET domain protein 2)
- PDK4 (pyruvate dehydrogenase kinase 4)
- PLAU (plasminogen activator, urokinase)
- PLK4 (polo like kinase 4)
- PPARG (peroxisome proliferator activated receptor gamma)
- PRKD3 (protein kinase D3)
- RAD23B (RAD23 nucleotide excision repair protein B)
- RANBP2 (RAN binding protein 2)
- RBPJ (recombination signal binding protein for immunoglobulin kappa J region)
- RTN1 (reticulon 1)
- RUNX1 (RUNX family transcription factor 1)
- RUNX1T1 (RUNX1 partner transcriptional co-repressor 1)
- SALL4 (spalt like transcription factor 4)
- SAP30BP (SAP30 binding protein)
- SERPINB5 (serpin family B member 5)
- SFPQ (splicing factor proline and glutamine rich)
- SIRT1 (sirtuin 1)
- SLC38A8 (solute carrier family 38 member 8)
- SMARCA2 (SWI/SNF related BAF chromatin remodeling complex subunit ATPase 2)
- SMARCB1 (SWI/SNF related BAF chromatin remodeling complex subunit B1)
- SMN2 (survival of motor neuron 2, centromeric)
- SP1 (Sp1 transcription factor)
- SP3 (Sp3 transcription factor)
- SPEN (spen family transcriptional repressor)
- SRC (SRC proto-oncogene, non-receptor tyrosine kinase)
- STAT3 (signal transducer and activator of transcription 3)
- STAT6 (signal transducer and activator of transcription 6)
- SUDS3 (SIN3A corepressor complex component SDS3)
- TBX3 (T-box transcription factor 3)
- TERT (telomerase reverse transcriptase)
- TGFBR2 (transforming growth factor beta receptor 2)
- TIMP1 (TIMP metallopeptidase inhibitor 1)
- TIMP3 (TIMP metallopeptidase inhibitor 3)
- TNFSF10 (TNF superfamily member 10)
- TP53 (tumor protein p53)
- TP63 (tumor protein p63)
- USP17L9P (ubiquitin specific peptidase 17 like family member 9, pseudogene)
- VDR (vitamin D receptor)
- VHL (von Hippel-Lindau tumor suppressor)
- ZEB1 (zinc finger E-box binding homeobox 1)
- ZNF148 (zinc finger protein 148)
